Gene set: plastid thylakoid membrane
Species: Homo sapiens
Database: Harmonizome dataset COMPARTMENTS Text-mining Protein Localization Evidence Scores
Description: The lipid bilayer membrane of any thylakoid within a plastid. (Gene Ontology, GO_0055035)
Set type: cellular component
Association: protein-cellular component associations from automated text-mining of biomedical literature
Measurement: association by text-mining

Genes (72):
- CYP26A1 (cytochrome P450 family 26 subfamily A member 1)
- SPX (spexin hormone)
- BFSP2 (beaded filament structural protein 2)
- ATP5PO (ATP synthase peripheral stalk subunit OSCP)
- ATP5F1E (ATP synthase F1 subunit epsilon)
- TXN (thioredoxin)
- MGAM (maltase-glucoamylase)
- DNAH8 (dynein axonemal heavy chain 8)
- TGM1 (transglutaminase 1)
- CARS1 (cysteinyl-tRNA synthetase 1)
- SPMAP2 (sperm microtubule associated protein 2)
- HOXC6 (homeobox C6)
- CGA (glycoprotein hormones, alpha polypeptide)
- YME1L1 (YME1 like 1 ATPase)
- CACNB4 (calcium voltage-gated channel auxiliary subunit beta 4)
- NVL (nuclear VCP like)
- NPDC1 (neural proliferation, differentiation and control 1)
- AIP (AHR interacting HSP90 co-chaperone)
- PGAP3 (post-GPI attachment to proteins phospholipase 3)
- SKIC2 (SKI2 subunit of superkiller complex)
- ARPP21 (cAMP regulated phosphoprotein 21)
- EFS (embryonal Fyn-associated substrate)
- DRAP1 (DR1 associated protein 1)
- RNH1 (ribonuclease/angiogenin inhibitor 1)
- PLOD1 (procollagen-lysine,2-oxoglutarate 5-dioxygenase 1)
- SAMHD1 (SAM and HD domain containing deoxynucleoside triphosphate triphosphohydrolase 1)
- DECR1 (2,4-dienoyl-CoA reductase 1)
- PDCL3 (phosducin like 3)
- FBLIM1 (filamin binding LIM protein 1)
- UQCRFS1 (ubiquinol-cytochrome c reductase, Rieske iron-sulfur polypeptide 1)
- GPR152 (G protein-coupled receptor 152)
- RBBP9 (RB binding protein 9, serine hydrolase)
- ATP5PF (ATP synthase peripheral stalk subunit F6)
- ATP11A (ATPase phospholipid transporting 11A)
- OVGP1 (oviductal glycoprotein 1)
- SIX2 (SIX homeobox 2)
- CFAP410 (cilia and flagella associated protein 410)
- SRI (sorcin)
- RPS18P12 (ribosomal protein S18 pseudogene 12)
- NCF4 (neutrophil cytosolic factor 4)
- RPS18 (ribosomal protein S18)
- YJU2B (YJU2 splicing factor homolog B)
- ZNF79 (zinc finger protein 79)
- FES (FES proto-oncogene, tyrosine kinase)
- SLC26A6 (solute carrier family 26 member 6)
- CA1 (carbonic anhydrase 1)
- NADK (NAD kinase)
- PIF1 (PIF1 5'-to-3' DNA helicase)
- CPLX1 (complexin 1)
- ADH1A (alcohol dehydrogenase 1A (class I), alpha polypeptide)
- ATP5IF1 (ATP synthase inhibitory factor subunit 1)
- LHB (luteinizing hormone subunit beta)
- NFYB (nuclear transcription factor Y subunit beta)
- CHL1 (cell adhesion molecule L1 like)
- FBP1 (fructose-bisphosphatase 1)
- SCX (scleraxis bHLH transcription factor)
- MDH1 (malate dehydrogenase 1)
- NFYA (nuclear transcription factor Y subunit alpha)
- MSH2 (mutS homolog 2)
- CDSN (corneodesmosin)
- ADAMTS2 (ADAM metallopeptidase with thrombospondin type 1 motif 2)
- SLC27A1 (solute carrier family 27 member 1)
- ACKR5 (atypical chemokine receptor 5)
- RPS2 (ribosomal protein S2)
- GLDC (glycine decarboxylase)
- NBPF10 (NBPF member 10)
- PYGB (glycogen phosphorylase B)
- PYGL (glycogen phosphorylase L)
- PYGM (glycogen phosphorylase, muscle associated)
- CDIPT (CDP-diacylglycerol--inositol 3-phosphatidyltransferase)
- CLPP (caseinolytic mitochondrial matrix peptidase proteolytic subunit)
- ALB (albumin)
